regulation of glomerular filtration
Mus musculus, Gene Ontology annotations

Any process that modulates the frequency, rate or extent of glomerular filtration. Glomerular filtration is the process in which blood is filtered by the glomerulus into the renal tubule.

Identifier: GO:0003093
Parent terms: is a regulation of renal system process
Regulates: regulates glomerular filtration
Child terms with annotated genes: positive regulation of glomerular filtration (4); negative regulation of glomerular filtration (6)
Aspect: biological process
Evidence codes: IBA biological aspect of ancestor; IEA electronic annotation; IMP mutant phenotype; ISO sequence orthology; ISS sequence or structural similarity

Genes annotated directly (4):
- Adora1 (adenosine A1 receptor): acts upstream of or within, IMP PMID:15283758
- Coro2b (coronin, actin binding protein, 2B): acts upstream of or within, IMP (occurs in podocyte) PMID:29162887
- Emp2 (epithelial membrane protein 2): involved in, ISS; IEA; ISO
- Ptpro (protein tyrosine phosphatase receptor type O): involved in, IMP PMID:11086029; IBA

Further genes annotated to more specific terms (9):
Uts2r Gja1 F2r Pdgfb Cyba Uts2 Gas6 Gja5 F2rl1
